Organism: Homo sapiens
Source: Harmonizome dataset COMPARTMENTS Text-mining Protein Localization Evidence Scores
Set type: cellular component
Association: protein-cellular component associations from automated text-mining of biomedical literature
Measurement: association by text-mining

Genes (83):
MAP2 MAP4 MAPT KIF23 TUBA1A VPS72 MCRS1 HAUS8 KIF4A CLASP1 TUBB6 NUP188 CAPN6 CTTNBP2 PRC1 MAP1A NUMA1 ARHGAP1 CLIP1 CENPE KIF11 SLC12A7 SPAST RGPD1 AURKB
TUBA1C ANAPC11 GSK3A TUBB2A MAP1B GOPC MAPRE2 PREB RTN1 KIF15 CDK5R1 GAS2 ACD CEP135 CDC23 INCENP TXNL1 DCLK1 IGHV1-2 TUBB GSK3B PCNT CPAP SNCG NT5C1A
SEPTIN2 NMS NRTN ABCC3 MCRIP2 VPS4B DNM1L NUF2 MAPRE1 NGF HCN2 MACF1 ECT2 TP63 BUB1B ARF6 CDC16 ARHGAP18 DPYSL2 STARD13 FMN1 KRT4 NUP107 ZW10 RANGAP1
NDC80 KCNJ10 CDC27 NFASC DYNLT1 YWHAQ CDK5 DCTN1

Gene set: microtubule bundle
An arrangement of closely apposed microtubules running parallel to each other. (Gene Ontology, GO_0097427)
